Organism: Homo sapiens
Source: CellMarker 2.0
Tissue: Synovial fluid
Condition: normal

Marker genes (1):
- CD3: review (PMID 31702112)

Cell type: T cell, Synovial fluid
Cell Ontology: CL:0000084
Papers: Multiparameter Analysis Identifies Heterogeneity in Knee Osteoarthritis Synovial Responses. Arthritis & rheumatology (Hoboken, N.J.) 2019 (PMID 31702112)
